Organism: Mus musculus
Source: Alliance of Genome Resources disease annotations
Evidence codes: IEA electronic annotation

Associated genes (1):
- Tmem38b (transmembrane protein 38B): implicated via orthology, IEA based on TMEM38B (Hsa)

Disease: osteogenesis imperfecta type 14
An osteogenesis imperfecta that has material basis in mutation in the TMEM38B gene on chromosome 9q31.
Identifier: DOID:0110343
Synonyms: OI14; OI, type XIV; osteogenesis imperfecta type XIV; TMEM38B-RELATED CONDITION
Parent terms: is a monogenic disease; is a osteogenesis imperfecta
